Proteins Involved in Otitis Media
Homo sapiens, Enrichr library Elsevier Pathway Collection

Set type: genes taking part in a curated pathway
Resource: http://www.transgene.ru/disease-pathways/

Genes (31):
- MUC5AC (mucin 5AC, oligomeric mucus/gel-forming)
- MMP9 (matrix metallopeptidase 9)
- MAPK8 (mitogen-activated protein kinase 8)
- TIMP1 (TIMP metallopeptidase inhibitor 1)
- FBXO11 (F-box protein 11)
- MBL2 (mannose binding lectin 2)
- IL10 (interleukin 10)
- PTGS2 (prostaglandin-endoperoxide synthase 2)
- CHD7 (chromodomain helicase DNA binding protein 7)
- TICAM1 (TIR domain containing adaptor molecule 1)
- MCPH1 (microcephalin 1)
- CXCL8 (C-X-C motif chemokine ligand 8)
- TNFRSF1A (TNF receptor superfamily member 1A)
- EGFR (epidermal growth factor receptor)
- SPN (sialophorin)
- PDE4A (phosphodiesterase 4A)
- GH1 (growth hormone 1)
- CCL5 (C-C motif chemokine ligand 5)
- IL1B (interleukin 1 beta)
- IL6 (interleukin 6)
- CCL3 (C-C motif chemokine ligand 3)
- ALB (albumin)
- PDE4B (phosphodiesterase 4B)
- FCGR2A (Fc gamma receptor IIa)
- CMAS (cytidine monophosphate N-acetylneuraminic acid synthetase)
- TNF (tumor necrosis factor)
- TGFB1 (transforming growth factor beta 1)
- NEU1 (neuraminidase 1)
- DEFB4A (defensin beta 4A)
- CA4 (carbonic anhydrase 4)
- MYD88 (MYD88 innate immune signal transduction adaptor)
